microRNA set: AGGACAA
Species: Gallus gallus
Database: miEAA, miRBase Seed family mature

microRNAs (1):
gga-miR-6603-3p
